Organism: Homo sapiens
Source: Enrichr library Rummagene signatures
Set type: gene sets mined from supplementary tables of open-access papers
Resource: https://rummagene.com/

Labelled up (408):
AASDHPPT, ABCA12, ABI3, ACER3, ACOT7, ACP5, ADD3, ADORA3, AIF1, AK8, ALDH16A1, ALOXE3, AOAH, AP1S1, APOBEC3B, APOBEC3D, APOBEC3F, APOBEC3G, APOBEC3H, APOL1, APOL2, APOL3, APOL4, AQR, ARHGAP19,
ARHGEF3, ATF5, ATP13A2, B4GALT6, BAX, BCAT2, BCL2L11, BRCC3, BTN2A1, BTN2A2, BTN2A3P, C1GALT1C1, C1QA, C1QB, C1QC, CA13, CAAP1, CABIN1, CACHD1, CADPS2, CALHM6, CASP4, CASP5, CCAR2, CCDC134,
CCDC28B, CCL5, CD101, CD2, CD226, CD244, CD300A, CD38, CD3G, CD40, CD6, CD74, CD8A, CD8B, CD8B2, CD96, CDAN1, CDC27, CDK5, CEP128, CEP57L1, CLIP2, CNN2, CNOT9, CNPY2,
COLGALT2, COTL1, CSF1, CSTF2, CTNNB1, CX3CL1, CXCR3, CXCR6, CYSLTR2, DAG1, DAZAP1, DBH, DCAF7, DCPH1, DDB2, DDX20, DHX36, DHX58, DKK4, DMXL2, DNASE2, DOCK7, DOHH, DUS3L, DUSP16,
DUT, EGR2, EIF3M, EIF4A1, ELAVL1, ELK1, EP400, ERCC2, ETV6, FAF2, FAM110A, FAM234B, FBL, FBXL19, FBXW10, FBXW10B, FCRL6, FHDC1, FIGN, FLRT3, FPGS, FTL, FUS, FUT8, GANAB,
GMIP, GNPDA1, GPR107, GPR171, GPR82, GPRC5B, GRAP2, GRWD1, GTF3C4, GZMA, H1-4, H1-5, H2AC4, H2AC8, H3C13, H3C14, H3C15, HABP2, HAT1, HCFC1, HCK, HDAC8, HEATR3, HEXA, HIP1R,
HLA-DMA, HLA-DMB, HLA-DQA1, HLA-DQA2, HLA-DQB1, HLA-DQB2, HLA-DRA, HLA-DRB1, HLA-DRB3, HLA-DRB4, HLA-DRB5, HMGN2, HMGXB4, HNRNPA1, HNRNPA1L2, HNRNPA1L3, HNRNPD, HNRNPM, HOGA1, HPS4, ICOS, IFNAR2, IFNE, IGF2R, IKBKE,
IL12RB1, IL12RB2, IL18R1, IL18RAP, IL2RB, IL2RG, IRF3, ITGAE, ITGAL, ITGB3BP, JAG1, JAKMIP1, KDM2B, KHDRBS1, KHSRP, KIAA1217, KIF27, KITLG, KLHL8, KLRC4-KLRK1, KLRK1, KPNB1, KPTN, KYNU, LAG3,
LAS1L, LCA5L, LCK, LGMN, LINS1, LPAR2, LRIG3, LSM12, M6PR, MAGOH, MAN1A1, MAP2K6, MAP3K1, MAZ, MBTPS2, MINPP1, MITD1, MIX23, MNDA, MOV10, MPHOSPH6, MRPS23, MS4A4A, MS4A4E, MSANTD3,
NAA16, NAALADL2, NACC1, NAP1L1, NCOA3, NEK4, NKG7, NRGN, NUDT21, NUDT4, NUP93, OARD1, OGFR, ORMDL3, PANX1, PATZ1, PCNX3, PCSK6, PDCD5, PDF, PHTF2, PIEZO1, PIGL, PIK3R3, PLA2G2A,
PLCG1, PLD3, PLD6, PML, PMS2, POGLUT3, POLH, POM121, POM121B, POM121C, POMP, POT1, POU2F3, PPP1R9B, PPP4R2, PPT1, PRF1, PRKCQ, PRMT1, PRPF19, PRPS2, PRSS53, PSMC4, PSPC1, PTAFR,
PTPN22, PYHIN1, QTRT1, RAB29, RAB43, RABL2A, RABL2B, RAI1, RANBP6, RAP2C, RAPH1, RBM12, RBM14, RBM14-RBM4, RBM15, REC8, RFX5, RFX7, RGS18, RGS19, RHBDD3, RHNO1, RPA3, RPH3A, RPS19,
SAMD1, SAMD10, SAMHD1, SARS2, SART3, SCLT1, SENP1, SENP2, SENP5, SEPHS2, SFMBT2, SIGLEC1, SIGLEC14, SIGLEC24P, SIGLEC5, SIGLECL1, SIPA1L3, SIRPB1, SIRPG, SKA2, SLA2, SLC24A1, SLC25A30, SLC38A9, SLC5A2,
SLC71A2, SLC9A7, SLF2, SLX4, SLX9, SMARCD1, SMG1, SMURF2, SNRNP70, SNRPA, SOCS1, SOX13, SPATS2, SPINT2, SPN, SRC, SRSF2, SSBP1, STT3A, STX6, SUGP2, SYNE2, TAF15, TAF1B, TARS2,
TBC1D12, TBC1D16, TBC1D7, TBK1, TBX21, TBXAS1, TENT4A, TGM2, THEMIS, TLCD3A, TLNRD1, TM7SF3, TMEM106A, TMEM41A, TMEM60, TMPPE, TNFRSF1B, TNFRSF4, TNFSF14, TOP3A, TOR3A, TRAK1, TRIM37, TSEN15, TUBGCP4,
UBASH3A, UBE2D1, UBE2Z, UBN2, UCP2, UNC5CL, USP13, VEZT, VPS13C, WASHC4, WDCP, WIPF2, WRAP53, XCR1, XXYLT1, ZAP70, ZBTB39, ZKSCAN2, ZNF117, ZNF184, ZNF260, ZNF286A, ZNF286B, ZNF45, ZNF490,
ZNF595, ZNF708, ZNF716, ZNF718, ZNF726, ZNF728, ZNF732, ZNF90

Gene set: PMC8660849-41598 2021 3027 MOESM13 ESM.xlsx-Up EBV excl-Supplementary Table 2 Differentially Expressed Genes In STAD Subtypes
Study: PMC8660849
